Organism: Homo sapiens
Source: Harmonizome dataset HMDB Metabolites of Enzymes
Set type: metabolite
Association: protein-metabolite associations by manual literature curation
Measurement: association by literature curation

Genes (34):
- DGAT2 (diacylglycerol O-acyltransferase 2)
- CES1 (carboxylesterase 1)
- LIPE (lipase E, hormone sensitive type)
- PNPLA4 (patatin like domain 4, phospholipase and triacylglycerol lipase)
- MOGAT3 (monoacylglycerol O-acyltransferase 3)
- SLC27A1 (solute carrier family 27 member 1)
- APOE (apolipoprotein E)
- PNPLA3 (patatin like domain 3, 1-acylglycerol-3-phosphate O-acyltransferase)
- CEL (carboxyl ester lipase)
- CPT2 (carnitine palmitoyltransferase 2)
- APOA5 (apolipoprotein A5)
- LIPF (lipase F, gastric type)
- CPT1B (carnitine palmitoyltransferase 1B)
- APOB (apolipoprotein B)
- APOC3 (apolipoprotein C3)
- LIPC (lipase C, hepatic type)
- APOA1 (apolipoprotein A1)
- LPL (lipoprotein lipase)
- PNLIPRP2 (pancreatic lipase related protein 2 (gene/pseudogene))
- PNLIPRP1 (pancreatic lipase related protein 1)
- MOGAT2 (monoacylglycerol O-acyltransferase 2)
- CD36 (CD36 molecule (CD36 blood group))
- MOGAT1 (monoacylglycerol O-acyltransferase 1)
- MGLL (monoglyceride lipase)
- LIPA (lipase A, lysosomal acid type)
- LIPG (lipase G, endothelial type)
- P4HB (prolyl 4-hydroxylase subunit beta)
- MTTP (microsomal triglyceride transfer protein)
- CETP (cholesteryl ester transfer protein)
- CPT1A (carnitine palmitoyltransferase 1A)
- DGAT1 (diacylglycerol O-acyltransferase 1)
- PLB1 (phospholipase B1)
- PNLIP (pancreatic lipase)
- APOA4 (apolipoprotein A4)

Set: TG(16:0/18:4(6Z,9Z,12Z,15Z)/18:0)
Link: http://www.hmdb.ca/metabolites/HMDB44502
